# negative regulation of cytoplasmic translation (GO:2000766)

Organism: Danio rerio
Source: FishEnrichr library GO Biological Process GeneRIF Predicted zscore
Set type: genes predicted for the term from their co-expression with genes already linked to it

Genes (66):
- nptx2a (neuronal pentraxin 2a)
- irx3b (iroquois homeobox 3b)
- nrp1a (neuropilin 1a)
- gpr151 (G protein-coupled receptor 151)
- chm (CHM Rab escort protein)
- nsfa (N-ethylmaleimide-sensitive factor a)
- cdk5r1b (cyclin dependent kinase 5, regulatory subunit 1b (p35))
- pomk (protein O-mannose kinase)
- hsp70.3 (heat shock cognate 70-kd protein, tandem duplicate 3)
- frem2b (FRAS1 related extracellular matrix 2b)
- gbp4 (guanylate binding protein 4)
- slit2 (slit homolog 2 (Drosophila))
- slc4a1b (solute carrier family 4 member 1b (Diego blood group))
- inab (internexin neuronal intermediate filament protein, alpha b)
- zic1 (zic family member 1 (odd-paired homolog, Drosophila))
- camk1gb (calcium/calmodulin dependent protein kinase IGb)
- clcn2b (chloride voltage-gated channel 2b)
- asic1a (acid sensing ion channel subunit 1a)
- kctd12.2 (potassium channel tetramerization domain containing 12, tandem duplicate 2)
- pdha1b (pyruvate dehydrogenase E1 subunit alpha 1b)
- klf8 (KLF transcription factor 8)
- kif1b (kinesin family member 1B)
- olfm1b (olfactomedin 1b)
- celf2 (cugbp, Elav-like family member 2)
- med10 (mediator complex subunit 10)
- kctd12.1 (potassium channel tetramerization domain containing 12, tandem duplicate 1)
- nr5a1a (nuclear receptor subfamily 5, group A, member 1a)
- cc2d2a (coiled-coil and C2 domain containing 2A)
- lurap1 (leucine rich adaptor protein 1)
- ttc8 (tetratricopeptide repeat domain 8)
- zic2a (zic family member 2 (odd-paired homolog, Drosophila), a)
- rhol (rhodopsin, like)
- aicda (activation induced cytidine deaminase)
- fgf1a (fibroblast growth factor 1a)
- nr4a3 (nuclear receptor subfamily 4, group A, member 3)
- ip6k2a (inositol hexakisphosphate kinase 2a)
- nphs1 (NPHS1 adhesion molecule, nephrin)
- spred2b (sprouty related EVH1 domain containing 2b)
- irx1b (iroquois homeobox 1b)
- zic3 (zic family member 3 heterotaxy 1 (odd-paired homolog, Drosophila))
- mapk8b (mitogen-activated protein kinase 8b)
- bdh2 (3-hydroxybutyrate dehydrogenase 2)
- gas7a (growth arrest specific 7a)
- numbl (NUMB like endocytic adaptor protein)
- abcc5 (ATP binding cassette subfamily C member 5)
- stmn4 (stathmin-like 4)
- npas4l (neuronal PAS domain protein 4 like)
- traf2a (Tnf receptor-associated factor 2a)
- pou4f2 (POU class 4 homeobox 2)
- hsp90aa1.2 (heat shock protein 90 alpha family class A member 1, tandem duplicate 2)
- ago2 (argonaute RISC catalytic component 2)
- lef1 (lymphoid enhancer binding factor 1)
- wnt11 (wingless-type MMTV integration site family, member 11)
- ubr3 (ubiquitin protein ligase E3 component n-recognin 3)
- gemin2 (gem nuclear organelle associated protein 2)
- rfng (RFNG O-fucosylpeptide 3-beta-N-acetylglucosaminyltransferase)
- sema6a (sema domain, transmembrane domain (TM), and cytoplasmic domain, (semaphorin) 6A)
- musk (muscle, skeletal, receptor tyrosine kinase)
- ctnnb1 (catenin beta 1)
- ndr2 (nodal-related 2)
- reep6 (receptor accessory protein 6)
- sim1a (SIM bHLH transcription factor 1a)
- mespaa (mesoderm posterior aa)
- rtn4r (reticulon 4 receptor)
- pcdh15a (protocadherin-related 15a)
- msi2b (musashi RNA-binding protein 2b)
